Curated Gene Ontology annotations of one organism
Evidence codes: EXP inferred from experiment

(2E,6E)-farnesyl diphosphate synthase activity (molecular function, GO:0004337)
- GGDPS (Geranylgeranyl pyrophosphate synthase): enables, EXP PMID:32913319

(E)-beta-ocimene synthase activity (molecular function, GO:0034768)
- ILTPS1 (IDS-like terpene synthase 1): enables, EXP PMID:32913319

alpha-farnesene synthase activity (molecular function, GO:0052578)
- ILTPS1: enables, EXP PMID:32913319

dimethylallyltranstransferase activity (molecular function, GO:0004161)
- GGDPS: enables, EXP PMID:32913319

geranylgeranyl diphosphate synthase activity (molecular function, GO:0004311)
- GGDPS: enables, EXP PMID:32913319

extracellular region (cellular component, GO:0005576)
- MELLADRAFT_124497 (Candidate secreted effector protein MPL124497): located in, EXP PMID:22046958
- MELLADRAFT_124478 (Candidate secreted effector protein MPL124478): located in, EXP PMID:30283062; located in, EXP PMID:25650830
- MELLADRAFT_124499 (Candidate secreted effector protein MPL124499): located in, EXP PMID:22046958

host cell (cellular component, GO:0043657)
- MELLADRAFT_124497: located in, EXP PMID:22046958
- MELLADRAFT_124499: located in, EXP PMID:22046958

host cell cytoplasm (cellular component, GO:0030430)
- MELLADRAFT_124497: located in, EXP PMID:27868319
- MELLADRAFT_124499: located in, EXP PMID:27868319

host cell nucleus (cellular component, GO:0042025)
- MELLADRAFT_124497: located in, EXP PMID:27868319
- MELLADRAFT_124478: located in, EXP PMID:30283062; located in, EXP PMID:25650830
- MELLADRAFT_124499: located in, EXP PMID:27868319

Organism: Melampsora larici-populina 98AG31
